Ursus maritimus: curated Gene Ontology annotations
Source: UniProt-GOA
Evidence codes: ISS sequence or structural similarity

Golgi-associated vesicle (cellular component, GO:0005798)
- APP (Amyloid-beta precursor protein): located in, ISS

cell surface (cellular component, GO:0009986)
- APP: located in, ISS

cytoplasm (cellular component, GO:0005737)
- APP: located in, ISS

cytoplasmic vesicle (cellular component, GO:0031410)
- APP: located in, ISS

early endosome (cellular component, GO:0005769)
- APP: located in, ISS

extracellular region (cellular component, GO:0005576)
- APP: located in, ISS

membrane (cellular component, GO:0016020)
- APP: located in, ISS

mitochondrial inner membrane (cellular component, GO:0005743)
- MT-CYB (Cytochrome b): located in, ISS
- MT-ND4L (NADH-ubiquinone oxidoreductase chain 4L): located in, ISS

nucleus (cellular component, GO:0005634)
- APP: located in, ISS

perikaryon (cellular component, GO:0043204)
- APP: located in, ISS

plasma membrane (cellular component, GO:0005886)
- APP: located in, ISS

recycling endosome (cellular component, GO:0055037)
- APP: located in, ISS

respiratory chain complex I (cellular component, GO:0045271)
- MT-ND4L: part of, ISS

NADH dehydrogenase (ubiquinone) activity (molecular function, GO:0008137)
- MT-ND4L: enables, ISS
